GOBP_ACTIN_FILAMENT_BASED_TRANSPORT
Homo sapiens, MSigDB 2026.2.Hs, GO biological process

actin filament-based transport

Exact source: GO:0099515

Members (7):
MYO19, MYO5A, FNBP1L, SYNE2, WASL, ACTN4, SUN2
